Organism: Homo sapiens
Source: miEAA, miRTarBase mature

microRNAs (20):
hsa-miR-103b, hsa-miR-106b-5p, hsa-miR-1185-1-3p, hsa-miR-1185-2-3p, hsa-miR-1226-3p, hsa-miR-125a-3p, hsa-miR-136-3p, hsa-miR-15b-5p, hsa-miR-221-5p, hsa-miR-296-3p, hsa-miR-3074-3p, hsa-miR-340-5p, hsa-miR-3934-5p, hsa-miR-4293, hsa-miR-596, hsa-miR-6083, hsa-miR-6868-5p, hsa-miR-764, hsa-miR-769-3p, hsa-miR-8073

microRNA set: C1orf43
